# regulation of p38MAPK cascade

Organism: Macaca mulatta
Source: Gene Ontology annotations
Aspect: biological process
Evidence codes: IEA electronic annotation

Any process that modulates the frequency, rate or extent of p38MAPK cascade.

Genes annotated directly (3):
- AGER (advanced glycosylation end-product specific receptor): involved in, IEA
- DAB2IP (DAB2 interacting protein): involved in, IEA
- PHLPP1 (PH domain and leucine rich repeat protein phosphatase 1): involved in, IEA

Further genes annotated to more specific terms (26):
SPHK1 PJA2 GADD45A TREM2 GADD45B MFHAS1 MINK1 GADD45G HAND2 CYLD LEP BMP4 PTPN22 STK39 DSG3 RELL2 DUSP10 BMP2 RELL1 MAP3K4 EZR DUSP1 DSC2 DLG1 ZC3H12A
SPI1

Identifier: GO:1900744
Synonyms: regulation of p38 cascade; regulation of p38 MAPK cascade
Parent terms: is a regulation of MAPK cascade
Regulates: regulates p38MAPK cascade
Child terms with annotated genes: positive regulation of p38MAPK cascade (19); negative regulation of p38MAPK cascade (8)
